14766275-Fig.2
Homo sapiens, Harmonizome dataset GeneSigDB Published Gene Signatures

Study: PMID:14766275
Link: http://genesigdb.org/genesigdb/signaturedetail.jsp?signatureId=14766275-Fig.2
Set type: PubMedID
Association: gene-PubMedID associations by PubMedID of publication reporting gene signature
Measurement: association by data aggregation

Genes (82):
- FHL1 (four and a half LIM domains 1)
- NDN (necdin, MAGE family member)
- MAP7 (microtubule associated protein 7)
- CAVIN1 (caveolae associated protein 1)
- RNASE4 (ribonuclease A family member 4)
- AQP1 (aquaporin 1 (Colton blood group))
- RGS2 (regulator of G protein signaling 2)
- GATA6 (GATA binding protein 6)
- TGFBR3 (transforming growth factor beta receptor 3)
- PPP1R3C (protein phosphatase 1 regulatory subunit 3C)
- HSPB2 (heat shock protein family B (small) member 2)
- CAV1 (caveolin 1)
- MYH11 (myosin heavy chain 11)
- PDE2A (phosphodiesterase 2A)
- DPP3 (dipeptidyl peptidase 3)
- RPRM (reprimo, TP53 dependent G2 arrest mediator homolog)
- MAOB (monoamine oxidase B)
- TPM1 (tropomyosin 1)
- MPPE1 (metallophosphoesterase 1)
- JAM3 (junctional adhesion molecule 3)
- RRM2 (ribonucleotide reductase regulatory subunit M2)
- CDO1 (cysteine dioxygenase type 1)
- ESPL1 (extra spindle pole bodies like 1, separase)
- AOC3 (amine oxidase copper containing 3)
- TIMP2 (TIMP metallopeptidase inhibitor 2)
- TCEAL1 (transcription elongation factor A like 1)
- MEIS2 (Meis homeobox 2)
- NEK2 (NIMA related kinase 2)
- SOCS2 (suppressor of cytokine signaling 2)
- KLF2 (KLF transcription factor 2)
- THRA (thyroid hormone receptor alpha)
- MYO6 (myosin VI)
- TACC1 (transforming acidic coiled-coil containing protein 1)
- CKS2 (CDC28 protein kinase regulatory subunit 2)
- CASQ2 (calsequestrin 2)
- CNN1 (calponin 1)
- COX7A1 (cytochrome c oxidase subunit 7A1)
- KLF9 (KLF transcription factor 9)
- TRPC1 (transient receptor potential cation channel subfamily C member 1)
- HLF (HLF transcription factor, PAR bZIP family member)
- TPM2 (tropomyosin 2)
- ACTG2 (actin gamma 2, smooth muscle)
- BIRC5 (baculoviral IAP repeat containing 5)
- FXYD6 (FXYD domain containing ion transport regulator 6)
- ARMCX1 (armadillo repeat containing X-linked 1)
- SMTN (smoothelin)
- ITPR1 (inositol 1,4,5-trisphosphate receptor type 1)
- KDR (kinase insert domain receptor)
- KCNJ8 (potassium inwardly rectifying channel subfamily J member 8)
- MYLK (myosin light chain kinase)
- CRYAB (crystallin alpha B)
- TNXB (tenascin XB)
- ADH1B (alcohol dehydrogenase 1B (class I), beta polypeptide)
- CCNB2 (cyclin B2)
- FXYD1 (FXYD domain containing ion transport regulator 1)
- RECK (reversion inducing cysteine rich protein with kazal motifs)
- GAS1 (growth arrest specific 1)
- PTGIS (prostaglandin I2 synthase)
- DCN (decorin)
- PRELP (proline and arginine rich end leucine rich repeat protein)
- FLNC (filamin C)
- SNAP25 (synaptosome associated protein 25)
- PTGER3 (prostaglandin E receptor 3)
- UBE2C (ubiquitin conjugating enzyme E2 C)
- MEF2C (myocyte enhancer factor 2C)
- CCNB1 (cyclin B1)
- DES (desmin)
- LHFPL6 (LHFPL tetraspan subfamily member 6)
- AEBP1 (AE binding protein 1)
- SGCE (sarcoglycan epsilon)
- PLN (phospholamban)
- PMP22 (peripheral myelin protein 22)
- DPT (dermatopontin)
- ADCY2 (adenylate cyclase 2)
- EMCN (endomucin)
- ADAMTS5 (ADAM metallopeptidase with thrombospondin type 1 motif 5)
- MPL (MPL proto-oncogene, thrombopoietin receptor)
- BUB1B (BUB1 mitotic checkpoint serine/threonine kinase B)
- OGN (osteoglycin)
- TAGLN (transgelin)
- CCL14 (C-C motif chemokine ligand 14)
- NGF (nerve growth factor)
